autosomal recessive spinocerebellar ataxia 21
Homo sapiens, Rat Genome Database disease ontology annotations

An autosomal recessive cerebellar ataxia that has material basis in homozygous or compound heterozygous mutation in the SCYL1 gene on chromosome 11q13.

Identifier: DOID:0111155
Synonyms: acute infantile liver failure-cerebellar ataxia-peripheral sensory motor neuropathy syndrome; autosomal recessive spinocerebellar ataxia 21 with hepatopathy; CALFAN SYNDROME; SCAR21; SCYL1-RELATED CONDITION
Parent terms: is a autosomal recessive cerebellar ataxia
Evidence codes: IAGP association of genotype and phenotype

Genes annotated directly (2):
- SCYL1 (SCY1 like pseudokinase 1): IAGP from ClinVar; IAGP from OMIM; IAGP from ClinVar PMID:23175812; 3 more
- TMEM240 (transmembrane protein 240): IAGP from ClinVar PMID:25741868
